Organism: Danio rerio
Source: Gene Ontology annotations
Aspect: biological process
Evidence codes: IEA electronic annotation

Genes annotated directly (1):
- extl3 (exostosin like glycosyltransferase 3): involved in, IEA

GO term: positive regulation of keratinocyte proliferation
Any process that increases the rate, frequency or extent of keratinocyte proliferation. Keratinocyte proliferation is the multiplication or reproduction of keratinocytes, resulting in the expansion of a cell population.
Identifier: GO:0010838
Parent terms: is a regulation of keratinocyte proliferation; is a positive regulation of epithelial cell proliferation
Regulates: positively regulates keratinocyte proliferation
